microRNA set: Highly expressed in Smooth muscle cell brain
Species: Mus musculus
Database: miEAA, Cellular miRNAome Highly expressed mature

microRNAs (10):
- mmu-let-7c-5p
- mmu-let-7f-5p
- mmu-miR-100-5p
- mmu-miR-127-3p
- mmu-miR-143-3p
- mmu-miR-21a-5p
- mmu-miR-22-3p
- mmu-miR-30a-5p
- mmu-miR-92a-3p
- mmu-miR-99b-5p
